Organism: Rattus norvegicus
Source: Rat Genome Database, Mammalian Phenotype annotations

Genes whose perturbation gives this phenotype (1):
- Pclo (piccolo (presynaptic cytomatrix protein)): PMID:31074746

Phenotype: abnormal synaptic vesicle recycling
any functional anomaly in the process of the fusion of a subpopulation of synaptic vesicles with the cell membrane at the active zone, the subsequent endocytosis back from the plasma membrane, the refilling of these vesicles with neurotransmitters, and trafficking back to the active zone pool of vesicles
Identifier: MP:0004770
Parent terms: is a abnormal neuron physiology
